PLA2G2A (Homo sapiens): relations recorded in curated interaction databases

PLA2G2A interacts with ALOX12 (IntAct/BioGRID/HPRD) [PMID 15474031]; BAG6 (BioGRID) [PMID 21900206]; CEP70 (IntAct/BioGRID) [PMID 21900206]; CRELD2 (IntAct) [PMID 21900206]; CRMP1 (IntAct/HPRD) [PMID 16169070]; DCN (BioGRID/HPRD) [PMID 10747008]; EGFR (BioGRID) [PMID 28440478]; EPB41L3 (BIND) [PMID 15688033]; ERBB2 (BioGRID) [PMID 28440478]; ERBB3 (BioGRID) [PMID 28440478]; ITGAV (BioGRID) [PMID 18635536]; ITGB3 (BioGRID) [PMID 18635536]; JOSD2 (BioGRID) [PMID 22118674]; PLA2G1B (BioGRID/HPRD) [PMID 7721806]; PLA2R1 (HPRD) [PMID 7721806]; RAF1 (BioGRID) [PMID 36244648]; SENP6 (BioGRID) [PMID 22118674]; SENP8 (BioGRID) [PMID 22118674]; TGM2 (BioGRID) [PMID 23913269]; UCHL1 (BioGRID) [PMID 22118674]; UCHL3 (BioGRID) [PMID 22118674]; UCHL5 (BioGRID) [PMID 22118674]; USP15 (BioGRID) [PMID 22118674]; USP2 (BioGRID) [PMID 22118674]; USP20 (BioGRID) [PMID 22118674].
PLA2G2A interacts with USP28 (BioGRID) [PMID 22118674]; USP4 (BioGRID) [PMID 22118674]; USP47 (BioGRID) [PMID 22118674]; USP5 (BioGRID) [PMID 22118674]; USP7 (BioGRID) [PMID 22118674]; USP8 (BioGRID) [PMID 22118674]; VCAN (HPRD) [PMID 9848887]; VIM (BioGRID) [PMID 12829607]; ZRANB1 (BioGRID) [PMID 35944360].